Dmel\CG4328 (uncharacterized protein)
Drosophila melanogaster, TFLink, small- and large-scale evidence

Targets (3):
- eEF1gamma (eukaryotic translation elongation factor 1 gamma)
- Nup154 (Nucleoporin 154kD)
- RpL9 (Ribosomal protein L9)
